TBX19
Homo sapiens, miEAA, NPInter mature

microRNAs (29):
- hsa-miR-301b-3p
- hsa-miR-520b-3p
- hsa-miR-520d-5p
- hsa-miR-372-3p
- hsa-miR-130b-3p
- hsa-miR-18a-3p
- hsa-miR-302d-3p
- hsa-miR-302e
- hsa-miR-302b-3p
- hsa-miR-526b-3p
- hsa-miR-106a-3p
- hsa-miR-520a-5p
- hsa-miR-519d-3p
- hsa-miR-3666
- hsa-miR-877-3p
- hsa-miR-409-5p
- hsa-miR-106b-3p
- hsa-miR-301a-3p
- hsa-miR-454-3p
- hsa-miR-373-3p
- hsa-miR-130a-3p
- hsa-miR-20b-3p
- hsa-miR-506-3p
- hsa-miR-19b-1-5p
- hsa-miR-4295
- hsa-miR-520e-3p
- hsa-miR-520c-3p
- hsa-miR-302a-3p
- hsa-miR-93-3p
